BNIP2
Homo sapiens, Harmonizome dataset MSigDB Cancer Gene Co-expression Modules

BCL2/adenovirus E1B 19kDa interacting protein 2. This gene is a member of the BCL2/adenovirus E1B 19 kd-interacting protein (BNIP) family. It interacts with the E1B 19 kDa protein, which protects cells from virally-induced cell death. The encoded protein also interacts with E1B 19 kDa-like sequences of BCL2, another apoptotic protector. [provided by RefSeq, Mar 2011] (NCBI Entrez Gene Database, 663)

Link: http://www.broadinstitute.org/gsea/msigdb/cards/GNF2_BNIP2
Set type: co-expressed gene
Association: gene-gene associations by co-expression of genes across collections of microarray samples
Measurement: gene expression by microarray or RNA-seq

Genes (34):
- TRAPPC8 (trafficking protein particle complex subunit 8)
- ADPGK (ADP dependent glucokinase)
- GMFG (glia maturation factor gamma)
- STAT6 (signal transducer and activator of transcription 6)
- WTAP (WT1 associated protein)
- TYK2 (tyrosine kinase 2)
- NACA (nascent polypeptide associated complex subunit alpha)
- CDV3 (CDV3 homolog)
- ACTR3 (actin related protein 3)
- PAK2 (p21 (RAC1) activated kinase 2)
- MTDH (metadherin)
- ELF4 (E74 like ETS transcription factor 4)
- INTS8 (integrator complex subunit 8)
- MBD2 (methyl-CpG binding domain protein 2)
- PHF21A (PHD finger protein 21A)
- USP3 (ubiquitin specific peptidase 3)
- LAPTM5 (lysosomal protein transmembrane 5)
- RBM3 (RNA binding motif protein 3)
- HCLS1 (hematopoietic cell-specific Lyn substrate 1)
- ARPC3 (actin related protein 2/3 complex subunit 3)
- SSR1 (signal sequence receptor subunit 1)
- BNIP2 (BCL2 interacting protein 2)
- SEC11A (SEC11 homolog A, signal peptidase complex subunit)
- FAM120A (family with sequence similarity 120 member A)
- PDCD6IP (programmed cell death 6 interacting protein)
- ACTR2 (actin related protein 2)
- ATG12 (autophagy related 12)
- DOCK2 (dedicator of cytokinesis 2)
- PAPOLA (poly(A) polymerase alpha)
- GDI2 (GDP dissociation inhibitor 2)
- DDX5 (DEAD-box helicase 5)
- CLIC1 (CLIC family member 1)
- KDM5A (lysine demethylase 5A)
- EIF3L (eukaryotic translation initiation factor 3 subunit L)
